Organism: Schizosaccharomyces pombe
Source: Gene Ontology annotations
Aspect: molecular function
Evidence codes: IBA biological aspect of ancestor; IDA direct assay; IEA electronic annotation

Genes annotated directly (2):
- rrn11 (RNA polymerase I transcription factor subunit Rrn11): enables, IEA; IBA
- rrn7 (RNA polymerase I general transcription initiation factor subunit Rrn7): enables, IDA PMID:12095692; IDA PMID:25410910; IEA; IBA

GO term: RNA polymerase I core promoter sequence-specific DNA binding
Binding to a regulatory region composed of the transcription start site and binding sites for transcription factors of the RNA polymerase I transcription machinery. This site is often referred to as the CORE element. In mammalian cells, the CORE element functions in conjunction with the Upstream Control Element (UCE), while in fungi, protozoa, and plants, the CORE element functions without a UCE.
Identifier: GO:0001164
Synonyms: RNA polymerase I CORE element sequence-specific DNA binding
Parent terms: is a core promoter sequence-specific DNA binding; is a RNA polymerase I transcription regulatory region sequence-specific DNA binding
